SLE Module
Homo sapiens, Enrichr library Enrichr Users Contributed Lists 2020

Set type: gene lists contributed by users
Resource: https://maayanlab.cloud/Enrichr

Genes (93):
- RGS19 (regulator of G protein signaling 19)
- RAC2 (Rac family small GTPase 2)
- HLA-DRA (major histocompatibility complex, class II, DR alpha)
- FCRL1 (Fc receptor like 1)
- CYBA (cytochrome b-245 alpha chain)
- KRAS (KRas proto-oncogene, GTPase)
- PRKCB (protein kinase C beta)
- GSTK1 (glutathione S-transferase kappa 1)
- ZFAS1 (ZNFX1 antisense RNA 1)
- POU2AF1 (POU class 2 homeobox associating factor 1)
- HLA-DRB5 (major histocompatibility complex, class II, DR beta 5)
- VPREB3 (V-set pre-B cell surrogate light chain 3)
- IRF1 (interferon regulatory factor 1)
- OAZ1 (ornithine decarboxylase antizyme 1)
- FKBP1C (FKBP prolyl isomerase family member 1C)
- MALAT1 (metastasis associated lung adenocarcinoma transcript 1)
- HLA-DMA (major histocompatibility complex, class II, DM alpha)
- ARHGDIB (Rho GDP dissociation inhibitor beta)
- EVL (Enah/Vasp-like)
- HLA-DQA2 (major histocompatibility complex, class II, DQ alpha 2)
- SELL (selectin L)
- RALGPS2 (Ral GEF with PH domain and SH3 binding motif 2)
- PFN1 (profilin 1)
- SH3BGRL3 (SH3 domain binding glutamate rich protein like 3)
- FKBP1A (FKBP prolyl isomerase 1A)
- LIMD2 (LIM domain containing 2)
- ACTB (actin beta)
- NCF1C (neutrophil cytosolic factor 1C (pseudogene))
- HLA-DMB (major histocompatibility complex, class II, DM beta)
- PPP1CA (protein phosphatase 1 catalytic subunit alpha)
- RPL12 (ribosomal protein L12)
- TCL1A (TCL1 family AKT coactivator A)
- LSP1 (lymphocyte specific protein 1)
- CD74 (CD74 molecule)
- GPSM3 (G protein signaling modulator 3)
- ARPC3 (actin related protein 2/3 complex subunit 3)
- HLA-DQB1 (major histocompatibility complex, class II, DQ beta 1)
- PRR13 (proline rich 13)
- FCER2 (Fc epsilon receptor II)
- RPL28 (ribosomal protein L28)
- PABPC3 (poly(A) binding protein cytoplasmic 3)
- FCMR (Fc mu receptor)
- POLD4 (DNA polymerase delta 4, accessory subunit)
- DBNL (drebrin like)
- LTB (lymphotoxin beta)
- YWHAB (tyrosine 3-monooxygenase/tryptophan 5-monooxygenase activation protein beta)
- ACTG1 (actin gamma 1)
- CCND3 (cyclin D3)
- NCF1B (neutrophil cytosolic factor 1B (pseudogene))
- PCBP1 (poly(rC) binding protein 1)
- RASGRP2 (RAS guanyl releasing protein 2)
- TMSB10 (thymosin beta 10)
- SMDT1 (single-pass membrane protein with aspartate rich tail 1)
- SERF2 (small EDRK-rich factor 2)
- FCRL2 (Fc receptor like 2)
- ARPC1B (actin related protein 2/3 complex subunit 1B)
- CPNE5 (copine 5)
- EIF2S3B (eukaryotic translation initiation factor 2 subunit gamma B)
- PLAC8 (placenta associated 8)
- TSTD1 (thiosulfate sulfurtransferase like domain containing 1)
- SNHG8 (small nucleolar RNA host gene 8)
- CD79B (CD79b molecule)
- CD52 (CD52 molecule)
- HLA-DRB4 (major histocompatibility complex, class II, DR beta 4)
- COTL1 (coactosin like F-actin binding protein 1)
- CD19 (CD19 molecule)
- BANK1 (B cell scaffold protein with ankyrin repeats 1)
- HLA-DRB3 (major histocompatibility complex, class II, DR beta 3)
- HMGN2 (high mobility group nucleosomal binding domain 2)
- JUN (Jun proto-oncogene, AP-1 transcription factor subunit)
- PABPC1 (poly(A) binding protein cytoplasmic 1)
- CFL1 (cofilin 1)
- ANAPC16 (anaphase promoting complex subunit 16)
- RCSD1 (RCSD domain containing 1)
- SH3BGRL (SH3 domain binding glutamate rich protein like)
- EIF2S3 (eukaryotic translation initiation factor 2 subunit gamma)
- FAU (FAU ubiquitin like and ribosomal protein S30 fusion)
- PTPRCAP (protein tyrosine phosphatase receptor type C associated protein)
- NCF1 (neutrophil cytosolic factor 1)
- HLA-DQA1 (major histocompatibility complex, class II, DQ alpha 1)
- FCRLA (Fc receptor like A)
- TPM3 (tropomyosin 3)
- CYB561A3 (cytochrome b561 family member A3)
- CORO1A (coronin 1A)
- UCP2 (uncoupling protein 2)
- HLA-DQB2 (major histocompatibility complex, class II, DQ beta 2)
- PLPP5 (phospholipid phosphatase 5)
- TRAF3IP3 (TRAF3 interacting protein 3)
- TBC1D10C (TBC1 domain family member 10C)
- CD37 (CD37 molecule)
- HLA-DRB1 (major histocompatibility complex, class II, DR beta 1)
- EAF2 (ELL associated factor 2)
- CNN2 (calponin 2)
